transporter complex
Homo sapiens, Harmonizome dataset COMPARTMENTS Curated Protein Localization Evidence Scores

A protein complex facilitating transport of molecules (proteins, small molecules, nucleic acids) into, out of or within a cell, or between cells. (Gene Ontology, GO_1990351)

Set type: cellular component
Association: protein-cellular component associations by integrating evidence from manual literature curation
Measurement: association by literature curation

Genes (283):
CACNG7, CACNG3, CACNG8, CACNG2, CACNA1F, CATSPER4, CATSPER1, CATSPER2, CATSPER3, CATSPERD, CACNB3, CACNB4, KCNMB3, KCNMB2, CACNA1D, KCNMA1, CACNA2D1, CACNA1C, KCNS1, SNAP25, SCN2B, KCNMB4, KCNIP2, CACNA1S, LRRC26,
CACNG6, CATSPERG, SCN4B, KCNJ16, CATSPERB, KCNJ11, HSPA2, ABCC9, KCNJ8, KCNK6, CACNA1B, SCN8A, CACNA1E, SCN3B, KCNH1, KCNH2, KCNE5, CACNA1H, CACNA2D4, CACNB1, KCNJ14, KCNC3, CACNG1, KCNC1, SCN5A,
KCNH4, KCNE1, KCNE2, CACNB2, KCNJ3, KCNJ2, KCNJ1, KCNA4, AKAP9, KCNC4, CACNA1G, KCNG2, SCN10A, SCN1B, KCNA5, CACNG4, KCND3, KCNA2, KCNA3, KCNN1, ABCC8, KCNK1, KCNA6, KCNJ6, KCNJ5,
KCNJ4, HCN2, KCNA1, KCNQ1, KCNB2, KCNQ3, KCNQ2, CNTNAP2, KCNQ5, TRPC5, PKD2L1, TRPC4, PKD1L1, SCNN1B, SCNN1A, SCNN1G, SCN2A, MICU2, MCUB, PDE4D, MICU1, RYR2, ASPH, AKAP6, KCNT1,
MCU, KCNU1, PTPA, FKBP1B, CASQ2, KCNT2, KCNN4, PRKACA, GRIN1, CHRNA3, GRIN3A, CHRNB2, CHRNB4, CHRNA4, CHRNA2, CHRNA7, GRIN2A, GRIN2B, CATSPERE, CHRFAM7A, ATP2A1, FXYD1, KCNF1, CHRNA5, KCNG4,
SCN11A, SCN3A, CHRNA6, CHRND, KCNS2, KCNB1, CACNG5, GRIN3B, KCNMB1, SCN4A, BCS1L, CNIH2, KCNC2, GRIA3, CHRNE, GRIA1, CNTNAP1, KCNG3, KCNV1, KCNV2, CNTN2, KCND2, GRIA4, ANO6, KCNG1,
CNIH3, SCN1A, KCNQ4, KCNA7, GRIA2, PLN, KCNA10, KCND1, CACNA1I, SCN9A, CACNA1A, CHRNB3, SCN7A, KCNK2, CHRNB1, CACNA2D2, KCNS3, PPM1A, SLC26A6, CLIC4, CAMK2D, CLIC6, GABRB1, GABRB3, GABRR3,
GLRB, PTK2B, BEST4, CNGB1, BEST1, BEST2, BEST3, CFTR, STXBP5, ANO2, CHRNA1, GRIK4, GABRB2, GABRA5, GABRR1, GABRR2, ANO1, KCNIP1, TRDN, CLCNKB, CLCN2, TTYH2, DLG4, GRIN2D, GRIN2C,
GABRG2, TTYH3, GABRQ, GLRA3, GLRA2, GLRA4, GABRG3, GABRD, CLCNKA, GABRP, FXYD3, GABRE, CLCN1, GLRA1, GRIK1, GABRG1, CLCC1, CLIC1, CLIC3, CLIC2, CLIC5, GABRA1, GRIK2, TTYH1, GABRA4,
GABRA6, GABRA2, GRIK5, GABRA3, GRIK3, ABCA2, ABCB6, LRRC8A, ATP1A4, ABCD4, ATP1A3, ABHD12, ATP1A1, TIMM10, ATP1A2, ABCA7, VWC2L, FXYD2, UQCRH, UQCRB, NLGN1, TIMM8B, SHISA6, SHANK1, TIMM13,
SHISA9, NETO2, NETO1, ATP1B2, CHRNG, ATP1B3, ATP1B1, LRRTM4, UQCRFS1, OLFM3, CPT1C, OLFM2, OLFM1, SACM1L, UQCRC2, UQCRC1, PORCN, ABCB8, ATP12A, UQCR10, TIMM9, VWC2, TIMM10B, DLG3, ABHD6,
EPS8, CHRNA9, NRN1, ABCF2, GRID2, GRID1, ATP4B, ATP1B4
